# CMP-2-keto-3-deoxy-D-glycero-D-galacto-nononate biosynthesis

Organism: Homo sapiens
Source: Biocyc, Enrichment Map gene sets

Genes (1):
- HKDC1 (hexokinase domain containing 1)

Identifier: PWY-6140
